# regulation of calcium ion transport (GO:0051924)

Organism: Drosophila melanogaster
Source: FlyEnrichr library GO Biological Process GeneRIF Predicted zscore
Set type: genes predicted for the term from their co-expression with genes already linked to it

Genes (46):
- 5-HT2B (5-hydroxytryptamine (serotonin) receptor 2B)
- Actbeta (Activin-beta)
- Als2 (Amyotrophic lateral sclerosis 2)
- Apc (APC-like)
- babo (baboon)
- bchs (blue cheese)
- bun (bunched)
- C3G (C3G guanyl-nucleotide exchange factor)
- CASK (CASK)
- cora (coracle)
- Dap160 (Dynamin associated protein 160)
- Dark (Death-associated APAF1-related killer)
- Dscam1 (Down syndrome cell adhesion molecule 1)
- Fak (Focal adhesion kinase)
- flw (flapwing)
- fru (fruitless)
- Gprk2 (G protein-coupled receptor kinase 2)
- Hcs (Holocarboxylase synthetase)
- HDAC4 (Histone deacetylase 4)
- Hipk (Homeodomain interacting protein kinase)
- Kdm2 (Lysine demethylase 2)
- l(2)gd1 (lethal (2) giant discs 1)
- Lar (Leukocyte-antigen-related-like)
- par-1 (par-1)
- Pat1 (Protein interacting with APP tail-1)
- pigs (pickled eggs)
- robo1 (roundabout 1)
- Rop (Ras opposite)
- Sara (Smad anchor for receptor activation)
- SCAR (SCAR)
- Shal (Shaker cognate l)
- Sik3 (Salt-inducible kinase 3)
- Snoo (Sno oncogene)
- spg (sponge)
- subdued (subdued)
- Swip-1 (Swiprosin-1)
- Syn (Synapsin)
- Synj (Synaptojanin)
- Syt1 (Synaptotagmin 1)
- Ten-m (Tenascin major)
- trc (tricornered)
- trio (trio)
- unc-104 (uncoordinated-104)
- unc-13 (unc-13)
- Vha100-1 (Vacuolar H[+] ATPase 100kD subunit 1)
- wnd (wallenda)
